# STK25

Organism: Homo sapiens
Source: Harmonizome dataset KEA Substrates of Kinases
Set type: kinase
Association: substrate-kinase associations from low-throughput or high-throughput phosphoproteomics data
Measurement: association by data aggregation

serine/threonine kinase 25. This gene encodes a member of the germinal centre kinase III (GCK III) subfamily of the sterile 20 superfamily of kinases. The encoded enzyme plays a role in serine-threonine liver kinase B1 (LKB1) signaling pathway to regulate neuronal polarization and morphology of the Golgi apparatus. The protein is translocated from the Golgi apparatus to the nucleus in response to chemical anoxia and plays a role in regulation of cell death. A pseudogene associated with this gene is located on chromosome 18. Multiple alternatively spliced transcript variants have been observed for this gene. [provided by RefSeq, Dec 2012] (NCBI Entrez Gene Database, 10494)

Genes (2):
- PDCD10 (programmed cell death 10)
- STK25 (serine/threonine kinase 25)

Link: http://www.ncbi.nlm.nih.gov/gene/10494
